GO term: acetyltransferase activity
Species: Drosophila melanogaster
Database: Gene Ontology annotations
Description: Catalysis of the transfer of an acetyl group to an acceptor molecule.
Identifier: GO:0016407
Synonyms: acetylase activity
Parent terms: is a acyltransferase activity, transferring groups other than amino-acyl groups
Child terms with annotated genes: N-acetyltransferase activity (44); O-acetyltransferase activity (6); S-acetyltransferase activity (4); C-acetyltransferase activity (5); tRNA uridine(34) acetyltransferase activity (1)
Aspect: molecular function
Evidence codes: IEA electronic annotation; IMP mutant phenotype; ISS sequence or structural similarity

Genes annotated directly (2):
- eco (Establishment of cohesion): enables, ISS; ISS PMID:14653991
- Elp3 (Elongator complex protein 3): enables, IMP (part of tRNA modification) PMID:36302967

Genes annotated directly: enables, IEA (21):
- AANATL3 (Arylalkylamine N-acetyltransferase-like 3)
- AgmNAT (Agmatine N-acetyltransferase)
- Atac2 (Ada2a-containing complex component 2)
- Atat (alpha-tubulin acetylase)
- CG12560 (uncharacterized protein)
- CG15628 (uncharacterized protein)
- CG17681 (uncharacterized protein)
- CG31730 (uncharacterized protein)
- CG32163 (uncharacterized protein)
- CG4210 (uncharacterized protein)
- CG5783 (uncharacterized protein)
- Gcn5 (Gcn5 acetyltransferase)
- Glyat (Glycine N-acyltransferase)
- Gnpnat (Glucosamine-phosphate N-acetyltransferase)
- Mnat9 (microtubule-associated Nat9)
- Naa20A (N(alpha)-acetyltransferase 20 A)
- Naa20B (N(alpha)-acetyltransferase 20 B)
- Naa30A (N(alpha)-acetyltransferase 30 A)
- Naa30B (N(alpha)-acetyltransferase 30 B)
- Naa40 (N(alpha)-acetyltransferase 40)
- vnc (variable nurse cells)

Further genes annotated to more specific terms (42):
CG31493 Gnpat CRAT lky Hgsnat ChAT AANATL5 AANATL7 muc Mtpbeta Naa80 FASN3 AANATL2 chm CG2938 CG17375 Hat1 l(1)G0020 yip2 san AANATL4 enok Acat1 CG32939 Ada2b
Taf1 Naa60 Gcat CG31248 speck Tip60 nej Acat2 TfIIB FASN1 CG1894 CG5122 FASN2 AANATL6 mof CG5265 CG18542
